# abnormality of the renal collecting system

Organism: Homo sapiens
Source: Harmonizome dataset HPO Gene-Disease Associations
Set type: phenotype
Association: gene-phenotype associations by mapping disease genes to disease phenotypes
Measurement: association by data aggregation

An abnormality of the renal collecting system. (Human Phenotype Ontology, HP_0004742)

Genes (9):
EYA1 FANCA FANCC FANCD2 FANCE PIGA PIGL TNXB TP63

Link: http://compbio.charite.de/hpoweb/showterm?id=HP:0004742
